cell junction organization
Sus scrofa, Gene Ontology annotations

A process that is carried out at the cellular level which results in the assembly, arrangement of constituent parts, or disassembly of a cell junction. A cell junction is a specialized region of connection between two cells or between a cell and the extracellular matrix.

Identifier: GO:0034330
Synonyms: cell junction assembly and maintenance; cell junction organisation
Parent terms: is a cellular component organization
Child terms with annotated genes: cell junction assembly (148); cell junction maintenance (42); cell-cell junction organization (96); synapse organization (199); cell-substrate junction organization (20); cell junction disassembly (10)
Aspect: biological process
Further genes annotated only to more specific terms: 302
Evidence codes: IEA electronic annotation

Genes annotated directly (2):
- AFDN (afadin, adherens junction formation factor): involved in, IEA
- MYO9A (myosin IXA): involved in, IEA
